Organism: Mus musculus
Source: Mouse Genome Informatics, Mammalian Phenotype annotations of single-gene genotypes

Genes whose perturbation gives this phenotype (1):
- Adm2 (adrenomedullin 2): Adm2<em1Zhan>/Adm2<em1Zhan> PMID:29980671

Further genes annotated to more specific terms (2):
Pdgfra, Usp6nl

Phenotype: increased cell chemotaxis
increase in the directed movement response of a motile cell guided by a specific chemical concentration gradient; movement may be towards a higher concentration (positive chemotaxis) or towards a lower concentration (negative chemotaxis)
Identifier: MP:0011824
Parent terms: is a abnormal cell chemotaxis; is a increased cell migration
Child terms with annotated genes: increased fibroblast chemotaxis (2)
